Organism: Mus musculus
Source: Alliance of Genome Resources curated wild-type expression
Aspect: anatomical structure

Genes expressed here (4):
- Crabp1 (cellular retinoic acid binding protein I): (TS13, RNA in situ) PMID:7729586
- Mafb (MAF bZIP transcription factor B): (TS13, RNA in situ) PMID:10654602
- Nab2 (Ngfi-A binding protein 2): (TS13, RNA in situ) PMID:10654606
- Olfm1 (olfactomedin 1): (TS13, RNA in situ) PMID:12385760

Structure: rhombomere 5 neural crest
Identifier: EMAPA:16308
Parent terms: is a rhombomere neural crest; part of rhombomere 5 neural fold
